Club-shaped proximal femur
Homo sapiens, Human Phenotype Ontology gene annotations

An abnormal conformation of the femur that becomes gradually enlarged towards the proximal end. This feature affects the proximal femoral metaphysis and epiphysis.

Identifier: HP:0006406
Synonyms: Club-shaped innermost end of thighbone
Parent terms: is a Abnormal femur morphology

Genes with this phenotype in their diseases (2):
- FLNB (filamin B): atelosteogenesis type I (OMIM:108720)
- COL2A1 (collagen type II alpha 1 chain): spondyloepimetaphyseal dysplasia, Strudwick type (OMIM:184250)
